microRNA set: Interleukin-23 signaling
Species: Homo sapiens
Database: miEAA, miRPathDB Reactome mature

microRNAs (2):
- hsa-miR-125a-5p
- hsa-miR-148a-3p
